# immunodeficiency 92

Organism: Xenopus tropicalis
Source: Alliance of Genome Resources disease annotations
Evidence codes: IEA electronic annotation

A primary immunodeficiency disease that is characterized by the onset of recurrent infections in infancy or early childhood and that has material basis in homozygous mutation in the REL gene on chromosome 2p16.

Associated genes (1):
- rel (v-rel avian reticuloendotheliosis viral oncogene homolog): implicated via orthology, IEA based on REL (Hsa)

Identifier: DOID:0061062
Synonyms: IMD92
Parent terms: is a autosomal recessive disease; is a primary immunodeficiency disease
